Cell type: Natural killer T(NKT) cell, Liver
Species: Mus musculus
Database: CellMarker 2.0
Papers: Dissecting the single-cell transcriptomeunderlying chronic liver injury. Molecular therapy. Nucleic acids 2021 (PMID 34900395)
Tissue: Liver
Condition: normal

Marker genes (6):
- Ccl5 (C-C motif chemokine ligand 5): experiment (PMID 34900395)
- Cd3e (CD3 antigen, epsilon polypeptide): experiment (PMID 34900395)
- Nkg7 (natural killer cell group 7 sequence): experiment (PMID 34900395)
- Thy1 (thymus cell antigen 1, theta): experiment (PMID 34900395)
- Trac (T cell receptor alpha constant): experiment (PMID 34900395)
- Trbc2 (T cell receptor beta, constant 2): experiment (PMID 34900395)
